Organism: Homo sapiens
Source: Harmonizome dataset Pathway Commons Protein-Protein Interactions
Set type: interacting protein
Association: protein-protein associations from low-throughput or high-throughput protein-protein interaction data
Measurement: association by data aggregation

Genes (25):
ADRB2, ANXA2, CAMK2D, CARTPT, CD209, CEACAM3, CEACAM5, CEACAM6, CEACAM7, CEACAM8, CEP57, CLEC4M, EGFR, FLNA, FN1, HNF4A, INSR, ITGA5, ITGB1, MAP3K10, PTPN11, PTPN6, PXN, SHC1, SRC

Set: CEACAM1
carcinoembryonic antigen-related cell adhesion molecule 1 (biliary glycoprotein). This gene encodes a member of the carcinoembryonic antigen (CEA) gene family, which belongs to the immunoglobulin superfamily. Two subgroups of the CEA family, the CEA cell adhesion molecules and the pregnancy-specific glycoproteins, are located within a 1.2 Mb cluster on the long arm of chromosome 19. Eleven pseudogenes of the CEA cell adhesion molecule subgroup are also found in the cluster. The encoded protein was originally described in bile ducts of liver as biliary glycoprotein. Subsequently, it was found to be a cell-cell adhesion molecule detected on leukocytes, epithelia, and endothelia. The encoded protein mediates cell adhesion via homophilic as well as heterophilic binding to other proteins of the subgroup. Multiple cellular activities have been attributed to the encoded protein, including roles in the differentiation and arrangement of tissue three-dimensional structure, angiogenesis, apoptosis, tumor suppression, metastasis, and the modulation of innate and adaptive immune responses. Multiple transcript variants encoding different isoforms have been reported, but the full-length nature of all variants has not been defined. [provided by RefSeq, May 2010] (NCBI Entrez Gene Database, 634)
Link: http://www.ncbi.nlm.nih.gov/gene/634
